Organism: Arabidopsis thaliana
Source: Gene Ontology annotations
Aspect: biological process
Evidence codes: IBA biological aspect of ancestor; IDA direct assay

Genes annotated directly (2):
- GPDHp: acts upstream of or within, IDA
- NHO1 (Actin-like ATPase superfamily protein): involved in, IBA

GO term: glycerol-3-phosphate biosynthetic process
The chemical reactions and pathways resulting in the formation of glycerol-3-phosphate, a phosphoric monoester of glycerol.
Identifier: GO:0046167
Synonyms: glycerol-3-phosphate anabolism; glycerol-3-phosphate biosynthesis; glycerol-3-phosphate formation; glycerol-3-phosphate synthesis
Parent terms: is a glycerol-3-phosphate metabolic process; is a organophosphate biosynthetic process; is a carbohydrate derivative biosynthetic process
